# BHLHA15 (basic helix-loop-helix family member a15)

Organism: Homo sapiens
Source: ChEA3 tissue library, fibroblast
Content: genes co-expressed with the factor in samples of this tissue

Co-expressed genes (300):
RP11-374M1.10, PPIHP1, ZNF75BP, LRRIQ4, PTGS2, IL24, LIF, ADCY8, RP1-229K20.5, MMP10, CXCL5, PDK4, IL18R1, BMP2, VWA5A, RFPL4AP1, RP11-291C6.1, MRPS36P4, IL18RAP, PCDHB18P, CXCL3, CCL20, ACSL4, CXCL8, CRHBP,
CTC-559E9.12, XXBAC-B444P24.10, RP11-62H7.3, RHO, NRG1, SMOX, F2RL2, RPL23AP66, TFPI2, HYOU1, CXCL10, RP11-209D20.2, AGO2, TMEFF2, CSF2, ZC3H12C, GABRR2, CXCL2, ABHD17C, N4BP2L1, NAMPT, RP11-270B14.1, GAREM1, AC002366.3, SEMA6D,
SUSD3, EEF1DP4, AC002400.1, SDR42E1P5, RP11-71H17.1, KCNIP1, ARHGAP25, MB, SAPCD2P3, C2CD4A, RPE65, TREM1, IL13RA2, DIRC3, SOX30, SPON2, TBXAS1, GK, PLIN2, OSGIN2, KCNG2, CD82, RASGRF2, PALM2AKAP2, BCL2A1,
IL4R, SLC22A31, ETS2, IRAK2, BDKRB1, IL6, NR4A2, EYA4, PDIA4, CSF3, DERL3, IER3, HSPA5, ADAM11, SLC7A2, IL11, CHEK2P2, ERO1B, PRSS22, PROKR2, BDKRB2, ADAMTS9, MAFG, ZNF697, ZDBF2,
RP11-47G11.2, SHC1, CD1D, ABCC1, SOSTDC1, RP11-864I4.1, RASSF5, FRMPD4, MLLT10P1, SQSTM1, UBR4, ZBTB39, RP1-232L22__B.1, SORCS3, SLC35F3, SEL1L, RP11-299J3.6, ARHGAP6, PTGES, RASSF8, GABRA2, WFIKKN2, IL23A, PDE9A, OBSCN,
ADAM6, EIF2AK3, GDF15, RP11-432M8.5, ALAS1, MDK, PLAT, SOX1, RIPOR3, FGF2, CPXM1, RAB43, C1QL1, SND1, ANKRD30BL, TMEM132A, PGD, BTG1, EREG, TRIM11, FAM219A, AC005105.2, MAFK, VNN1, USP18,
AC108938.5, LAMA1, AC006014.7, ZNF853, ERN1, SDF2L1, VWA3B, PIM3, COLQ, AC016909.2, TALDO1, DDI2, PTHLH, SYT3, PAG1, GPR68, KCNE5, CLDN20, AP000619.5, SLC23A2, OR51N1P, WDR24, TOPAZ1, AHR, PID1,
CTD-2207O23.3, KCNG1, MIA3, GCH1, ZNF256, SPRED2, MOGS, RP11-697E2.9, GFPT2, SLC18B1, SERPINB2, PRDM9, ABCG1, RP1-27C22.1, FGL2, ABHD2, WFS1, NUS1, HID1, ATG2A, HK2, SLC17A8, INTS15, COL4A5, CRACR2B,
ITPRIP, ALDH1A3, SHH, MMP28, SLC2A13, ANKRD53, POF1B, SP8, HIPK2, RAC2, SLC26A6, GJA1, RP11-104G3.7, CDH24, CYP1A1, TGIF1, CRELD1, LRIG1, RP11-114H24.4, TCF21, PARP8, RP11-17E4.1, PCNX1, SMIM21, ACKR3,
SLC39A14, ZNF8-ERVK3-1, RBM14, GNLY, AMIGO3, ITGA2, DGKD, RP11-248C1.3, STX11, RAB43P1, MANF, BTAF1, COL7A1, CITED4, TNFRSF10B, GYPC, VNN3P, TSSK5P, AMIGO1, ZBTB7B, DPY19L1P2, NEPNP, GAK, MAP2K1, DLG4,
RP11-101E3.5, HSBP1L1, ITGA1, IL20, MAP3K5, COL4A6, ACADVL, IKBKE, ST3GAL1, CCER2, EDNRB, EGFR, ZCCHC18, TRIB3, AMPD3, PLD3, RGCC, PRR7, GTPBP2, SLC3A2, RAB3C, GFPT1, CEBPB, PCDHGB3, NHLRC1,
MCCD1P2, PADI6, HTATSF1P2, CA7, POU4F3, MMD, VCP, MADCAM1, ZNF81, FGF11, RP11-152F13.13, PIANP, HLA-V, CH17-248H7.2, SP140, GLIS3, GMPPB, SHC3, TNFRSF21, GFI1, SMG1P6, CYP4F35P, NFKBIE, CELSR3, SLC33A1
